Ambrosiozyma monospora: curated Gene Ontology annotations
Source: UniProt-GOA
Evidence codes: IDA direct assay

L-arabinose catabolic process (biological process, GO:0019572)
- ALX1 (NADH-dependent L-xylulose reductase): involved in, IDA PMID:14736891

D-arabinitol 2-dehydrogenase activity (molecular function, GO:0047038)
- ALX1: enables, IDA PMID:14736891

L-xylulose reductase (NADH) activity (molecular function, GO:0044105)
- ALX1: enables, IDA PMID:14736891
